# BH domain binding

Organism: Homo sapiens
Source: miEAA, miRPathDB GO Molecular function mature

microRNAs (16):
- hsa-miR-153-3p
- hsa-miR-29b-3p
- hsa-miR-125a-5p
- hsa-miR-133a-3p
- hsa-miR-125b-5p
- hsa-miR-133b
- hsa-miR-361-3p
- hsa-miR-630
- hsa-miR-184
- hsa-miR-34a-5p
- hsa-miR-139-5p
- hsa-miR-181a-5p
- hsa-miR-29a-3p
- hsa-miR-17-5p
- hsa-miR-148a-3p
- hsa-miR-214-3p
